Organism: Homo sapiens
Source: Harmonizome
curated annotations of genes with biological processes

postsynaptic specialization assembly: PTEN, SHANK3
negative regulation of axon regeneration: CERS2, EPHA4, OCRL, PTPRS, RTN4R, RTN4RL1
  Any process that stops, prevents, or reduces the frequency, rate or extent of axon regeneration. (Gene Ontology, GO_0048681)
epinephrine secretion: VIP
  The regulated release of epinephrine by a cell. Epinephrine is a catecholamine hormone secreted by the adrenal medulla and a neurotransmitter, released by certain neurons and active in the central nervous system. (Gene Ontology, GO_0048242)
follicle-stimulating hormone secretion: TBX3
  The regulated release of follicle-stimulating hormone, a gonadotropic glycoprotein hormone secreted by the anterior pituitary. (Gene Ontology, GO_0046884)
regulation of centriole-centriole cohesion: CEP250, CTNNB1, NEK2
  Any process that modulates the extent to which the two centrioles within a centrosome remain tightly paired; may be mediated by the assembly and disassembly of a proteinaceous linker. (Gene Ontology, GO_0030997)
glutamate biosynthetic process: GLS, GLS2, GLUD1, GLUD2
  The chemical reactions and pathways resulting in the formation of glutamate, the anion of 2-aminopentanedioic acid. (Gene Ontology, GO_0006537)
thiamine metabolic process: ACP3, THTPA, TKTL1
  The chemical reactions and pathways involving thiamine (vitamin B1), a water soluble vitamin present in fresh vegetables and meats, especially liver. (Gene Ontology, GO_0006772)
positive regulation of chondrocyte proliferation: LTF, SIRT6, SIX2, SOX9
  Any process that stops, prevents, or reduces the frequency, rate or extent of the multiplication or reproduction of chondrocytes by cell division, resulting in the expansion of their population. A chondrocyte is a polymorphic cell that forms cartilage. (Gene Ontology, GO_1902732)
tetrapyrrole biosynthetic process: ABCB6, HCRT, RSAD1
  The chemical reactions and pathways leading to the formation of tetrapyrroles, natural pigments containing four pyrrole rings joined by one-carbon units linking position 2 of one pyrrole ring to position 5 of the next. (Gene Ontology, GO_0033014)
regulation of arginine catabolic process: ATP2B4
  Any process that modulates the frequency, rate or extent of arginine catabolic process. (Gene Ontology, GO_1900081)
purine deoxyribonucleotide metabolic process: NT5C2
  The chemical reactions and pathways involving purine deoxyribonucleotide, a compound consisting of deoxyribonucleoside (a purine base linked to a deoxyribose sugar) esterified with a phosphate group at either the 3' or 5'-hydroxyl group of the sugar. (Gene Ontology, GO_0009151)
NADP catabolic process: NUDT12, NUDT13, NUDT17
  The chemical reactions and pathways resulting in the breakdown of nicotinamide-adenine dinucleotide phosphate, a coenzyme involved in many redox and biosynthetic reactions; catabolism may be of either the oxidized form, NADP, or the reduced form, NADPH. (Gene Ontology, GO_0006742)
lysophospholipid transport: MFSD2A, PLA2G10
  The directed movement of phospholipids into, out of or within a cell, or between cells, by means of some agent such as a transporter or pore. A lysophospholipid is a phospholipid that lacks one of its fatty acyl chains; it is an intermediate formed during digestion of dietary and biliary phospholipids. (Gene Ontology, GO_0051977)
regulation of postsynaptic density assembly: ABI3, LRFN4, LRRC4B
positive regulation of synaptic vesicle exocytosis: NLGN1, SLC4A8, SYT1
  Any process that activates or increases the frequency, rate or extent of synaptic vesicle exocytosis. (Gene Ontology, GO_2000302)
T-helper 1 cell lineage commitment: SPN, TBX21
  The process in which a CD4-positive, alpha-beta T cell becomes committed to becoming a T-helper 1 cell, a CD4-positive, alpha-beta T cell specialized to promote immunological processes often associated with resistance to intracellular bacteria, fungi, and protozoa, and pathological conditions such as arthritis. (Gene Ontology, GO_0002296)
pyrimidine ribonucleoside triphosphate biosynthetic process: CAD, CTPS1, CTPS2
  The chemical reactions and pathways resulting in the formation of pyrimidine ribonucleoside triphosphate, a compound consisting of a pyrimidine base linked to a ribose sugar esterified with triphosphate on the sugar. (Gene Ontology, GO_0009209)
tetrahydrofolylpolyglutamate metabolic process: FPGS, GGH
  The chemical reactions and pathways involving tetrahydrofolylpolyglutamate, a folate derivative comprising tetrahydrofolate attached to a chain of glutamate residues. (Gene Ontology, GO_0046900)
eosinophil degranulation: CCL3, FCER1A, VAMP2, VAMP7, VAMP8
  The regulated exocytosis of secretory granules containing preformed mediators such as major basic protein, eosinophil peroxidase, and eosinophil cationic protein by an eosinophil. (Gene Ontology, GO_0043308)
adenine metabolic process: GART
  The chemical reactions and pathways involving adenine, 6-aminopurine, one of the five main bases found in nucleic acids and a component of numerous important derivatives of its corresponding ribonucleoside, adenosine. (Gene Ontology, GO_0046083)
endocrine hormone secretion: CRHR1, GNRHR, NIBAN2
  The regulated release of a hormone into the circulatory system. (Gene Ontology, GO_0060986)
trabecular meshwork development: CYP1B1, FOXE3
  The progression of the trabecular meshwork over time, from its formation to the mature structure. The trabecular meshwork is a fenestrated endothelial-like tissue situated at the intersection of the cornea and the iris. The trabecular meshwork provides drainage for the aqueous humor. (Gene Ontology, GO_0002930)
triglyceride transport: APOH, CD36, CETP, MTTP
  The directed movement of triglyceride into, out of or within a cell, or between cells, by means of some agent such as a transporter or pore. Triglycerides are important components of plant oils, animal fats and animal plasma lipoproteins. (Gene Ontology, GO_0034197)
siderophore transport: LCN2, SLC22A17
  The directed movement of siderophores, low molecular weight Fe(III)-chelating substances, into, out of or within a cell, or between cells, by means of some agent such as a transporter or pore. (Gene Ontology, GO_0015891)
tertiary alcohol biosynthetic process: CACNA1H, CYP11B1, CYP11B2
polyol catabolic process: MIOX
  The chemical reactions and pathways resulting in the breakdown of a polyol, any alcohol containing three or more hydroxyl groups attached to saturated carbon atoms. (Gene Ontology, GO_0046174)
establishment of endothelial blood-brain barrier: CLDN3
negative regulation of TORC2 signaling: DEPTOR
regulation of muscle adaptation: CAMK2B, CAMK2G, LMCD1
  Any process that modulates the frequency, rate or extent of muscle adaptation. (Gene Ontology, GO_0043502)
amine biosynthetic process: SULT1A2
  The chemical reactions and pathways resulting in the formation of any organic compound that is weakly basic in character and contains an amino or a substituted amino group. Amines are called primary, secondary, or tertiary according to whether one, two, or three carbon atoms are attached to the nitrogen atom. (Gene Ontology, GO_0009309)

Collection: GO Biological Process Annotations 2023
